Organism: Homo sapiens
Source: miEAA, miRTarBase mature

microRNAs (2):
- hsa-miR-124-3p
- hsa-miR-149-5p

microRNA set: NECAP2
